# mitochondrial ribosome

Organism: Mus musculus
Source: Gene Ontology annotations
Aspect: cellular component
Evidence codes: IBA biological aspect of ancestor; IDA direct assay; IEA electronic annotation; ISO sequence orthology; ISS sequence or structural similarity

A ribosome found in the mitochondrion of a eukaryotic cell; contains a characteristic set of proteins distinct from those of cytosolic ribosomes.

Genes annotated directly (19):
- Mrpl51 (mitochondrial ribosomal protein L51): located in, IDA PMID:11402041; IEA; ISO
- Mrpl19 (mitochondrial ribosomal protein L19): located in, ISS PMID:10600119
- Mtg2 (mitochondrial ribosome associated GTPase 2): located in, IEA; ISO
- Mrpl40 (mitochondrial ribosomal protein L40): located in, ISS; ISO; IEA
- Mtg1 (mitochondrial ribosome-associated GTPase 1): located in, ISS; IEA; ISO
- Dap3 (death associated protein 3): located in, IEA
- Mrpl57 (mitochondrial ribosomal protein L57): is active in, IBA | located in, IDA PMID:11402041; IEA
- Mrpl47 (mitochondrial ribosomal protein L47): located in, IEA
- Mrpl28 (mitochondrial ribosomal protein L28): located in, ISS; IEA; ISO
- Mrpl38 (mitochondrial ribosomal protein L38): located in, ISS PMID:10600119
- Mrpl49 (mitochondrial ribosomal protein L49): located in, ISS; IEA; ISO
- Mrpl12 (mitochondrial ribosomal protein L12): located in, ISS PMID:10600119
- Mrpl37 (mitochondrial ribosomal protein L37): located in, ISS PMID:10600119
- Mrpl48 (mitochondrial ribosomal protein L48): is active in, IBA | located in, IEA; ISS; ISO
- Mrpl30 (mitochondrial ribosomal protein L30): located in, ISS PMID:9857009
- Mrpl13 (mitochondrial ribosomal protein L13): located in, IDA PMID:24703694; ISS; IEA; ISO
- Chchd1 (coiled-coil-helix-coiled-coil-helix domain containing 1): located in, IEA
- Mrpl20 (mitochondrial ribosomal protein L20): is active in, IBA | located in, ISS; IEA; ISO
- Mrps15 (mitochondrial ribosomal protein S15): located in, IDA PMID:24703694; IEA

Further genes annotated to more specific terms (67):
- Mrpl41 (mitochondrial ribosomal protein L41)
- Mrpl33 (mitochondrial ribosomal protein L33)
- Mrps21 (mitochondrial ribosomal protein S21)
- mt-Rnr1 (12S rRNA, mitochondrial)
- Mrpl11 (mitochondrial ribosomal protein L11)
- Mrps35 (mitochondrial ribosomal protein S35)
- Mrpl15 (mitochondrial ribosomal protein L15)
- Mrps18c (mitochondrial ribosomal protein S18C)
- Mrps18b (mitochondrial ribosomal protein S18B)
- Mrps22 (mitochondrial ribosomal protein S22)
- Mrpl39 (mitochondrial ribosomal protein L39)
- Mrpl42 (mitochondrial ribosomal protein L42)
- Mrpl27 (mitochondrial ribosomal protein L27)
- Mrps7 (mitchondrial ribosomal protein S7)
- Mrps17 (mitochondrial ribosomal protein S17)
- Mrpl16 (mitochondrial ribosomal protein L16)
- Mrpl22 (mitochondrial ribosomal protein L22)
- Mrpl45 (mitochondrial ribosomal protein L45)
- Mrps12 (mitochondrial ribosomal protein S12)
- Mrps26 (mitochondrial ribosomal protein S26)
- Mrpl35 (mitochondrial ribosomal protein L35)
- Mrps11 (mitochondrial ribosomal protein S11)
- Mrpl44 (mitochondrial ribosomal protein L44)
- Mrpl2 (mitochondrial ribosomal protein L2)
- Mrpl50 (mitochondrial ribosomal protein L50)
- Mrpl58 (mitochondrial ribosomal protein L58)
- Gadd45gip1 (growth arrest and DNA-damage-inducible, gamma interacting protein 1)
- Mrps18a (mitochondrial ribosomal protein S18A)
- Mrpl10 (mitochondrial ribosomal protein L10)
- Mrps34 (mitochondrial ribosomal protein S34)
- Mrps14 (mitochondrial ribosomal protein S14)
- Mrpl1 (mitochondrial ribosomal protein L1)
- Mrps33 (mitochondrial ribosomal protein S33)
- Mrps2 (mitochondrial ribosomal protein S2)
- Mrpl53 (mitochondrial ribosomal protein L53)
- mt-Rnr2 (16S rRNA, mitochondrial)
- Mrps23 (mitochondrial ribosomal protein S23)
- Ptcd3 (pentatricopeptide repeat domain 3)
- Mrps16 (mitochondrial ribosomal protein S16)
- Mrpl23 (mitochondrial ribosomal protein L23)
- Mrpl9 (mitochondrial ribosomal protein L9)
- Mrps24 (mitochondrial ribosomal protein S24)
- Mrpl14 (mitochondrial ribosomal protein L14)
- Mrpl54 (mitochondrial ribosomal protein L54)
- Mrps28 (mitochondrial ribosomal protein S28)
- Mrpl52 (mitochondrial ribosomal protein L52)
- Mrps6 (mitochondrial ribosomal protein S6)
- Mrpl34 (mitochondrial ribosomal protein L34)
- Mrpl24 (mitochondrial ribosomal protein L24)
- Mrpl18 (mitochondrial ribosomal protein L18)
- Mrpl3 (mitochondrial ribosomal protein L3)
- Mrpl4 (mitochondrial ribosomal protein L4)
- Mrpl46 (mitochondrial ribosomal protein L46)
- Mrps30 (mitochondrial ribosomal protein S30)
- Mrpl17 (mitochondrial ribosomal protein L17)
- Mrpl32 (mitochondrial ribosomal protein L32)
- Mrps25 (mitochondrial ribosomal protein S25)
- Mrpl36 (mitochondrial ribosomal protein L36)
- Mrps10 (mitochondrial ribosomal protein S10)
- Mrps27 (mitochondrial ribosomal protein S27)
- Mrpl55 (mitochondrial ribosomal protein L55)
- Mrps5 (mitochondrial ribosomal protein S5)
- Mrps31 (mitochondrial ribosomal protein S31)
- Mrps9 (mitochondrial ribosomal protein S9)
- Mrpl43 (mitochondrial ribosomal protein L43)
- Aurkaip1 (aurora kinase A interacting protein 1)
- Mrpl21 (mitochondrial ribosomal protein L21)

Identifier: GO:0005761
Parent terms: is a organellar ribosome; part of mitochondrial matrix
Child terms with annotated genes: mitochondrial large ribosomal subunit (53); mitochondrial small ribosomal subunit (33)
